# negative regulation of activated T cell proliferation

Organism: Bos taurus
Source: Gene Ontology annotations
Aspect: biological process
Evidence codes: IEA electronic annotation

Any process that stops, prevents or reduces the rate or extent of activated T cell proliferation.

Genes annotated directly: involved in, IEA (6):
LAPTM5 PDCD1LG2 PRKAR1A CD274 RC3H1 SCRIB

Identifier: GO:0046007
Synonyms: down regulation of activated T cell proliferation; down-regulation of activated T cell proliferation; downregulation of activated T cell proliferation; negative regulation of activated T lymphocyte proliferation; negative regulation of activated T-cell proliferation; negative regulation of activated T-lymphocyte proliferation
Parent terms: is a negative regulation of T cell proliferation; is a regulation of activated T cell proliferation
Regulates: negatively regulates activated T cell proliferation
